# Naloxone hydrochloride BOSS

Organism: Homo sapiens
Source: Enrichr library DSigDB
Set type: genes related to a drug: targets, kinase assay hits, perturbation signatures and literature links
Resource: http://tanlab.ucdenver.edu/DSigDB/DSigDBv1.0/

Genes (65):
ADCY8 PR@ GYPE OPRK1 RGS8 MPO ATP8A2 IL6 RGS7 OPRM1 NONO APLNR MTG1 CDT1 OPRD1 ABCA1 PNOC INS PPT1 VTRNA1-1 COMMD3 IRF6 LDHA TLR4 BDNF-AS
OPTN CASP3 AURKB EDN1 GFAP CPQ PRL TP53INP2 SLC6A3 ACIN1 CCK HTR4 GCG ISYNA1 SST TNF CALCA RGS4 GNAO1 MAPK3 PENK DDR2 ABCB1 KISS1 CACNA1S
POMC P2RY2 KNG1 IL10 SLC25A20 HCRTR1 CNR1 APLN GCH1 MMP9 CSF2RA NPL OPRL1 IL1B EHMT2
